GO term: defense response to Gram-positive bacterium
Species: Homo sapiens
Database: Gene Ontology annotations
Description: Reactions triggered in response to the presence of a Gram-positive bacterium that act to protect the cell or organism.
Identifier: GO:0050830
Synonyms: defence response to Gram-positive bacteria; defence response to Gram-positive bacterium; defense response to Gram-positive bacteria
Parent terms: is a defense response to bacterium
Aspect: biological process
Evidence codes: IBA biological aspect of ancestor; IDA direct assay; IEA electronic annotation; IEP expression pattern; IMP mutant phenotype; ISS sequence or structural similarity; NAS non-traceable author statement; TAS traceable author statement

Genes annotated directly (84):
- H2BC12L (H2B clustered histone 12 like): involved in, IDA (occurs in colonic mucosa) in interaction with taxon 1404 PMID:12860195
- HLA-A (major histocompatibility complex, class I, A): involved in, IDA in interaction with taxon 1773 PMID:25631937
- DEFB4A (defensin beta 4A): involved in, IDA in interaction with taxon 1280 PMID:15625724; IDA PMID:20068036; IEA
- MBL2 (mannose binding lectin 2): acts upstream of or within, IDA PMID:15148336
- MPEG1 (macrophage expressed 1): involved in, IDA PMID:30609079; ISS
- CASP4 (caspase 4): involved in, IDA PMID:33377178
- DEFB106A (defensin beta 106A): involved in, IDA in interaction with taxon 1280 PMID:24189797
- DEFB103A (defensin beta 103A): involved in, IEP in interaction with taxon 46170 PMID:11085990; IDA PMID:15625724; IEA
- IL12A (interleukin 12A): involved in, IEP PMID:1357073
- DEFB104A (defensin beta 104A): involved in, IDA in interaction with taxon 396513 PMID:11481241; IEP in interaction with taxon 1313 PMID:11481241
- IL18 (interleukin 18): involved in, NAS PMID:37993714; ISS; IEA
- DEFB118 (defensin beta 118): involved in, IDA PMID:33224970
- FAU (FAU ubiquitin like and ribosomal protein S30 fusion): involved in, IDA (occurs in colonic mucosa) in interaction with taxon 1404 PMID:12860195; IEA
- B2M (beta-2-microglobulin): involved in, IDA (occurs in amniotic fluid) in interaction with taxon 176281 PMID:23144825
- RARRES2 (retinoic acid receptor responder 2): involved in, IMP in interaction with taxon 1280 PMID:23527010; IMP in interaction with taxon 1282 PMID:23527010
- IL1B (interleukin 1 beta): involved in, IDA PMID:33377178
- DEFA1 (defensin alpha 1): involved in, IDA (occurs in colonic mucosa) in interaction with taxon 1404 PMID:12860195; IBA
- SPRR2A (small proline rich protein 2A): involved in, IDA PMID:34735226
- HLA-E (major histocompatibility complex, class I, E): involved in, IDA in interaction with taxon 1773 PMID:25631937
- LCE3B (late cornified envelope 3B): involved in, IDA PMID:28634035
- LCE3A (late cornified envelope 3A): involved in, IDA PMID:28634035
- STAB2 (stabilin 2): involved in, IDA PMID:11829752
- PGLYRP3 (peptidoglycan recognition protein 3): involved in, IDA PMID:11461926; IDA in interaction with taxon 1280 PMID:16354652; IDA in interaction with taxon 1423 PMID:16354652; IDA in interaction with taxon 1579 PMID:16354652; 5 more
- MR1 (major histocompatibility complex, class I-related): involved in, IDA PMID:27527800
- LBP (lipopolysaccharide binding protein): involved in, IDA PMID:12932360; IBA; IEA
- APP (amyloid beta precursor protein): involved in, IDA in interaction with taxon 1280 PMID:20209079
- H2BC10 (H2B clustered histone 10): involved in, IDA (occurs in colonic mucosa) in interaction with taxon 1404 PMID:12860195
- ANG (angiogenin): involved in, IDA in interaction with taxon 1313 PMID:12548285; IBA
- DCD (dermcidin): involved in, IMP in interaction with taxon 1280 PMID:11694882; IMP in interaction with taxon 1352 PMID:11694882
- DEFB128 (defensin beta 128): involved in, IDA PMID:15625724
- LYG2 (lysozyme g2): involved in, IDA in interaction with taxon 1423 PMID:21093056; IDA in interaction with taxon 1642 PMID:21093056; IBA
- LYZ (lysozyme): involved in, IDA in interaction with taxon 1423 PMID:21093056; IDA in interaction with taxon 1642 PMID:21093056; IBA
- CAMP (cathelicidin antimicrobial peptide): involved in, IDA in interaction with taxon 1404 PMID:12759353; IDA (occurs in colonic mucosa) in interaction with taxon 1404 PMID:12860195; IDA in interaction with taxon 1280 PMID:14978112; IMP (occurs in zone of skin) in interaction with taxon 1280 PMID:17012259; 6 more
- PGLYRP2 (peptidoglycan recognition protein 2): involved in, IDA PMID:11461926; IBA; IEA
- TIRAP (TIR domain containing adaptor protein): involved in, ISS
- TLR2 (toll like receptor 2): involved in, IDA PMID:11521063
- MYD88 (MYD88 innate immune signal transduction adaptor): involved in, ISS; IBA; IEA
- RNASE8 (ribonuclease A family member 8): involved in, IDA in interaction with taxon 1201292 PMID:16940129; IDA in interaction with taxon 1280 PMID:16940129; IDA in interaction with taxon 1282 PMID:16940129; IDA in interaction with taxon 1313 PMID:16940129; 3 more
- RNASE6 (ribonuclease A family member 6): involved in, IDA in interaction with taxon 1351 PMID:25075772; IDA in interaction with taxon 29385 PMID:25075772; IBA
- RNASE3 (ribonuclease A family member 3): involved in, IDA (occurs in colonic mucosa) in interaction with taxon 1404 PMID:12860195; IDA in interaction with taxon 1270 PMID:23992292; IDA in interaction with taxon 1280 PMID:23992292; IDA in interaction with taxon 1352 PMID:23992292; 1 more
- PGLYRP4 (peptidoglycan recognition protein 4): involved in, IDA PMID:11461926; IDA in interaction with taxon 1280 PMID:16354652; IDA in interaction with taxon 1423 PMID:16354652; IDA in interaction with taxon 1579 PMID:16354652; 5 more
- DROSHA (drosha ribonuclease III): involved in, IDA PMID:20180804
- DMBT1 (deleted in malignant brain tumors 1): involved in, IDA in interaction with taxon 1303 PMID:11007786; IDA in interaction with taxon 1311 PMID:11007786; IDA in interaction with taxon 134262 PMID:11007786; IMP in interaction with taxon 1309 PMID:11007786; 3 more
- IL6R (interleukin 6 receptor): involved in, NAS PMID:16034137
- DEFB136 (defensin beta 136): involved in, IDA PMID:34481960
- CRP (C-reactive protein): involved in, TAS PMID:2477488
- TRAV27 (T cell receptor alpha variable 27): involved in, IEP in interaction with taxon 1280 PMID:12682246
- GPR15LG (G protein-coupled receptor 15 ligand): involved in, IDA PMID:25585381
- DEFA5 (defensin alpha 5): involved in, IDA PMID:19589339; IMP in interaction with taxon 1280 PMID:21861459; IDA PMID:22573326; IDA PMID:25354318; 2 more
- CHGA (chromogranin A): involved in, IDA PMID:15723172
- CTSG (cathepsin G): involved in, IDA PMID:2116408; IDA PMID:2117044
- FCN2 (ficolin 2): involved in, IDA PMID:14707097
- DEFB119 (defensin beta 119): involved in, IDA in interaction with taxon 1280 PMID:24449502; IEA
- IL6 (interleukin 6): involved in, TAS PMID:16034137
- PLA2G1B (phospholipase A2 group IB): involved in, IDA (occurs in colonic mucosa) in interaction with taxon 1404 PMID:12860195
- DEFB114 (defensin beta 114): involved in, IMP in interaction with taxon 1280 PMID:23482568
- FGR (FGR proto-oncogene, Src family tyrosine kinase): involved in, ISS; IEA
- H2BC11 (H2B clustered histone 11): involved in, IDA in interaction with taxon 1319 PMID:11859126; IDA (occurs in colonic mucosa) in interaction with taxon 1404 PMID:12860195
- ADAM17 (ADAM metallopeptidase domain 17): involved in, IMP PMID:16034137
- DEFA4 (defensin alpha 4): involved in, IDA in interaction with taxon 1351 PMID:2500436; IBA
- CALCA (calcitonin related polypeptide alpha): involved in, IDA in interaction with taxon 1322345 PMID:18603306
- REG3G (regenerating family member 3 gamma): involved in, ISS
- PPP1R11 (protein phosphatase 1 regulatory inhibitor subunit 11): involved in, ISS
- HMGB2 (high mobility group box 2): involved in, IDA PMID:23877675
- PGLYRP1 (peptidoglycan recognition protein 1): involved in, IDA PMID:11461926; IDA in interaction with taxon 1280 PMID:16354652; IDA in interaction with taxon 1423 PMID:16354652; IDA in interaction with taxon 1579 PMID:16354652; 4 more
- DEFB1 (defensin beta 1): involved in, IDA (occurs in colonic mucosa) in interaction with taxon 1404 PMID:12860195; IMP PMID:25122636; IBA; IEA
- DEFA3 (defensin alpha 3): involved in, IDA (occurs in colonic mucosa) in interaction with taxon 1404 PMID:12860195; IBA
- ADM (adrenomedullin): involved in, IDA in interaction with taxon 1280 PMID:10225288; IDA in interaction with taxon 1747 PMID:10225288
- HAMP (hepcidin antimicrobial peptide): involved in, IDA in interaction with taxon 4932 PMID:11034317; IDA in interaction with taxon 546262 PMID:11034317; IDA in interaction with taxon 1280 PMID:11113131; IDA in interaction with taxon 1282 PMID:11113131; 2 more
- IL18R1 (interleukin 18 receptor 1): involved in, NAS PMID:37993714
- PLA2G2A (phospholipase A2 group IIA): involved in, IMP PMID:10358193; TAS PMID:18827909
- RPL39 (ribosomal protein L39): involved in, IDA (occurs in colonic mucosa) in interaction with taxon 1404 PMID:12860195
- KRT6A (keratin 6A): involved in, IDA in interaction with taxon 208964 PMID:23006328; IMP in interaction with taxon 287 PMID:23006328
- TAC1 (tachykinin precursor 1): involved in, IDA in interaction with taxon 1322345 PMID:18603306
- H2BC12 (H2B clustered histone 12): involved in, IDA (occurs in colonic mucosa) in interaction with taxon 1404 PMID:12860195
- ROMO1 (reactive oxygen species modulator 1): involved in, IDA in interaction with taxon 1280 PMID:22083756
- NPY (neuropeptide Y): involved in, IDA in interaction with taxon 1322345 PMID:18603306
- RNASE7 (ribonuclease A family member 7): involved in, IDA in interaction with taxon 1280 PMID:12244054; IDA in interaction with taxon 1352 PMID:12244054; IDA in interaction with taxon 1747 PMID:12244054; IDA in interaction with taxon 1280 PMID:16940129; 5 more
- GSDMD (gasdermin D): involved in, ISS; IEA
- VIP (vasoactive intestinal peptide): involved in, IDA in interaction with taxon 1322345 PMID:18603306
- LCE3C (late cornified envelope 3C): involved in, IDA PMID:28634035
- H2BC21 (H2B clustered histone 21): involved in, IDA (occurs in colonic mucosa) in interaction with taxon 1404 PMID:12860195
- NLRP6 (NLR family pyrin domain containing 6): involved in, IDA PMID:33377178; IDA PMID:34678144; IEA
- IL18RAP (interleukin 18 receptor accessory protein): involved in, NAS PMID:37993714

Genes annotated directly: involved in, IEA (5):
HAVCR2 IL17A IL17F IL7R SSC5D

Genes annotated directly: involved in, IBA (15):
- DEFA6 (defensin alpha 6)
- GBP2 (guanylate binding protein 2)
- GBP4 (guanylate binding protein 4)
- GBP6 (guanylate binding protein family member 6)
- GBP7 (guanylate binding protein 7)
- LALBA (lactalbumin alpha)
- LYG1 (lysozyme g1)
- RNASE1 (ribonuclease A family member 1, pancreatic)
- RNASE10 (ribonuclease A family member 10 (inactive))
- RNASE11 (ribonuclease A family member 11 (inactive))
- RNASE12 (ribonuclease A family member 12 (inactive))
- RNASE13 (ribonuclease A family member 13 (inactive))
- RNASE4 (ribonuclease A family member 4)
- RNASE9 (ribonuclease A family member 9 (inactive))
- TNFRSF14 (TNF receptor superfamily member 14)

Shown not to apply (2):
- DEFB107A (defensin beta 107A): involved in, IMP in interaction with taxon 1280
- RNASE2 (ribonuclease A family member 2): involved in, IMP PMID:23992292

Complexes and other annotated entities (1):
- Interleukin-18 receptor-ligand complex: involved in, NAS PMID:37993714
